GO term: peptide:proton symporter activity
Species: Sus scrofa
Database: Gene Ontology annotations
Description: Enables the transfer of a solute or solutes from one side of a membrane to the other according to the reaction: peptide(out) + H+(out) = peptide(in) + H+(in), up its concentration gradient. The transporter binds the solute and undergoes a series of conformational changes. Transport works equally well in either direction and is driven by hydrogen ion movement.
Identifier: GO:0015333
Synonyms: peptide:hydrogen symporter activity
Parent terms: is a solute:proton symporter activity; is a peptide transmembrane transporter activity
Aspect: molecular function
Evidence codes: IEA electronic annotation

Genes annotated directly (2):
- SLC15A2 (solute carrier family 15 member 2): enables, IEA
- SLC15A4 (solute carrier family 15 member 4): enables, IEA
